Organism: Homo sapiens
Source: ChEA3 tissue library, osteoblast
Content: genes co-expressed with the factor in samples of this tissue

Co-expressed genes (300):
EXOC7, CMTR1, ATG2A, DHX8, WDR24, ARFGAP2, GTF3C1, SCAP, INTS5, KBTBD4, RNF40, ZNFX1, SKIC2, DDX24, TAB1, IP6K1, TRAF7, RNF123, NMT1, TUT1, ERCC3, ZMYM3, SF3B3, CLUH, USP19,
QRICH1, RNF31, AMBRA1, PRPF8, USP11, ZNF646, ZNF79, SART3, ADAR, SALL2, MOV10, MED24, INTS9, TOP3B, PRPF6, L3MBTL2, KCTD2, GTPBP1, UNC45A, SMG5, DNAJB12, SDHA, IPO9, CNP, SHPK,
TFIP11, MMS19, PARS2, IRF2BP1, PATZ1, UNK, ZC3H3, INTS1, THEM6, MED12, PIK3CD, B4GALT5, BRAT1, CDK9, UNC93B1, ELL, TRIM28, HPS6, ACER2, CANT1, GMEB2, ZC3H12A, TLE1P1, FAM53C, TRPC4AP,
NPLOC4, RP11-544M22.13, TOP3A, ZNF574, NUDCD3, USP5, FLII, ADAT3, EHMT2, UPF1, NAT10, ARSL, RPRD1B, OAS3, BAG6, PFKM, CNNM3, JMJD7, TUBGCP2, PIAS4, RBM10, DDB1, PMEL, TTI1, SYMPK,
TBCD, DDX28, GUCD1, LLGL1, RP11-137J7.3, CYP2S1, SV2A, SMG6, PCIF1, PKM, ZNF282, ACO1, CRKL, DHX37, GEMIN4, CAD, LCN2, SBF1, COG4, CPSF1, LRRC14, EDC4, C14orf93, DNM2, KDM3B,
POLDIP3, DNAAF5, IL20, PFAS, CCDC134, HS3ST6, BAHD1, ELAC2, TNFRSF8, TMEM164, VPS11, SDC1, UBE2O, PI4KA, SLC4A11, SCRIB, NRF1, DVL2, PANK4, PTDSS2, MX2, ZNF629, SLC27A2, FBXO31, ALG12,
ZFP41, ASB13, DGAT1, DENND2D, POLRMT, BAP1, SLC39A1, BATF2, SIRPG, URGCP, TRAP1, WDR6, SMCR8, TAF6L, GHDC, NUMA1, RPTOR, EFTUD2, ABL1, JADE2, CPNE1, EFNA1, PLAGL2, MX1, ALKBH4,
COG8, RPS3AP49, SCN4B, CSAG2, TGS1, SNRNP200, TMEM132A, CKMT1A, TMEM86A, UNG, CCAR2, BRME1, RP11-686G8.1, TMCO6, ADAM8, POR, RBM19, TCF20, UBA1, MIEF2, ARHGEF18, ZSWIM3, UCP1, PHRF1, TKFC,
SETDB1, NONO, PYGO2, NCAPD2, TTLL12, NUP98, IFIT6P, DPF2, IRF9, GTF3C3, LARGE2, DDX23, MACROH2A1, NKX2-6, AKT2, CTDP1, RBM14, NFKBIA, POMGNT2, CHMP1A, PAOX, DHX30, ASXL1, TRIM68, MAEA,
CLPB, PPP2R5D, TMEM37, ZNF346, PLCH1, NHLRC4, DLST, IRAK2, LARS2, GPATCH1, HPCAL4, CST4, U2AF2, FBXO46, OAS2, CACNG6, TUBB4A, RASSF5, TESK2, PGS1, HES7, FRAT1, DCAF1, ART5, ACSL5,
CDAN1, KATNB1, EIF4A1P2, SUMO1P3, ANKRD53, HSD17B8, PML, TRIM11, SRC, KCNJ8, NDOR1, TMCC3, NAA40, MEN1, TSC2, RASSF10, ZNF689, ATG7, TMEM201, ZNF710, FLOT2, CHRM4, PPM1F, KLHDC7A, SF3B2,
CHD8, VPS18, KHSRP, CLMN, GCN1, FGF20, ADD1, SMYD5, DEFA3, TRIM27, NFRKB, HDHD3, TBL3, ACO2, CASKIN2, PRKCQ, GCK, NUP93, NOD2, POLR2A, ARAP1, MVB12B, SMTNL1, PHF7, PTDSS1

Transcription factor: ZNF687 (zinc finger protein 687)
